GO term: isocitrate dehydrogenase (NADP+) activity
Species: Caenorhabditis elegans
Database: Gene Ontology annotations
Description: Catalysis of the reaction: isocitrate + NADP+ = 2-oxoglutarate + CO2 + NADPH.
Identifier: GO:0004450
Synonyms: isocitrate (NADP) dehydrogenase activity; isocitrate (nicotinamide adenine dinucleotide phosphate) dehydrogenase activity; isocitrate dehydrogenase (NADP) activity; isocitrate dehydrogenase (NADP-dependent) activity; isocitrate:NADP+ oxidoreductase (decarboxylating); NADP isocitric dehydrogenase activity
Parent terms: is a isocitrate dehydrogenase [NAD(P)+] activity
Aspect: molecular function
Evidence codes: IBA biological aspect of ancestor; IEA electronic annotation

Genes annotated directly (2):
- idh-1 (Isocitrate dehydrogenase): enables, IEA; IBA
- idh-2 (Isocitrate dehydrogenase): enables, IEA; IBA
